cerebral arteriovenous malformation
Mus musculus, Mouse Genome Informatics, Mammalian Phenotype annotations of single-gene genotypes

congenital vascular anomaly in the cerebrum characterized by direct communication between an artery and a vein without passing through the capillary bed

Identifier: MP:0010530
Synonyms: cerebral arteriovenous fistula
Parent terms: is a abnormal brain vasculature morphology; is a arteriovenous malformation

Genes whose perturbation gives this phenotype (5):
- Sh3pxd2a (SH3 and PX domains 2A): Sh3pxd2a<tm1b(EUCOMM)Wtsi>/Sh3pxd2a<tm1b(EUCOMM)Wtsi>
- b2b3121.2Clo: b2b3121.2Clo/b2b3121.2Clo
- b2b3121Clo: b2b3121Clo/b2b3121Clo
- Chst11 (carbohydrate sulfotransferase 11): Chst11<tm1a(KOMP)Wtsi>/Chst11<tm1a(KOMP)Wtsi>
- Slc25a20 (solute carrier family 25 (mitochondrial carnitine/acylcarnitine translocase), member 20): Slc25a20<tm1a(EUCOMM)Wtsi>/Slc25a20<tm1a(EUCOMM)Wtsi>
